Transcription factor: MLX (MAX dimerization protein MLX)
Organism: Homo sapiens
Source: UniBind robust binding sites (part 2 of 4)
Method: ChIP-seq peaks with a well-placed motif match, within 1000 bases of a transcription start site; from most of the collection's experiments

Genes with a site, most supported first, continued:
NHLRC3, COG6, FOXO1, SUGT1P3, WBP4, KBTBD6, KBTBD6-DT, NAA16, VWA8, VWA8-AS1, AKAP11, CCDC122, LACC1, ENSG00000226519, SMIM2-AS1, NUFIP1, GPALPP1, GTF2F2, SNORA31B, TPT1, ENSG00000170919, SLC25A30, ENSG00000251015, COG3, ZC3H13,
CPB2-AS1, ESD, SUCLA2, NUDT15, MED4, RB1, RB1-DT, LPAR6, RCBTB2, AL157813.1, ENSG00000289900, FNDC3A, AL161421.1, CDADC1, ENSG00000288743, KPNA3, AL136301.1, TRIM13, MIR3613, ENSG00000176124, DLEU2, ENSG00000275559, ENSG00000276089, RNASEH2B, ENSG00000233672,
INTS6, INTS6-AS1, RPS4XP16, DHRS12, ENSG00000231856, ATP7B, ALG11, NEK5, LOC101929657, NEK3, VPS36, CKAP2, CKAP2-DT, SUGT1, SUGT1-DT, DIAPH3, TDRD3, BORA, MZT1, DIS3, PIBF1, KLF5, AL353660.1, UCHL3, ENSG00000261553,
LMO7, LMO7-AS1, RPL7P44, CLN5, ENSG00000283208, FBXL3, MYCBP2-AS1, AC001226.1, OBI1, NDFIP2, NDFIP2-AS1, SPRY2, MIR17HG, GPC6, AL354811.1, ENSG00000289878, TGDS, DZIP1, DNAJC3, DNAJC3-DT, UGGT2, MBNL2, AL442067.3, STK24, ENSG00000224418,
ENSG00000280734, TM9SF2, ENSG00000203441, CLYBL, PCCA, ENSG00000274605, GGACT, ENSG00000229599, TPP2, TEX30, BIVM, POGLUT2, BIVM-ERCC5, ERCC5, ARGLU1, ENSG00000272274, RAB20, NAXD, NAXD-AS1, CARS2, ING1, PRECSIT, ANKRD10, ARHGEF7, AL353704.1,
TUBGCP3, AL139384.2, MCF2L, F10-AS2, PROZ, PCID2, CUL4A, LAMP1, DCUN1D2, SLC9D1, TFDP1, CDC16, CHAMP1, TTC5, AL356019.1, CCNB1IP1, PARP2, AL355075.4, RPPH1, OSGEP, APEX1, PIP4P1, PNP, ENSG00000259060, HNRNPC,
SUPT16H, LOC107984643, CHD8, TOX4, RAB2B, METTL3, DAD1, MRPL52, MMP14, PRMT5, PRMT5-DT, ENSG00000280129, C14orf93, BCL2L2, PABPN1, NGDN, DHRS2, DHRS4L2, DHRS4L1, AL136419.3, CARMIL3, NRL, DCAF11, IRF9, IPO4,
AL136295.17, CHMP4A, ENSG00000254692, RABGGTA, AL096870.6, AL096870.8, DHRS1, NOP9, STXBP6, G2E3, COCH, AP4S1, STRN3, HEATR5A, HEATR5A-DT, NUBPL, ENSG00000257155, ARHGAP5, ENSG00000258655, RNU6-7, AL161665.2, EGLN3, SPTSSA, CFL2, BAZ1A,
BAZ1A-AS1, SRP54, ENSG00000258704, ENSG00000151327, PPP2R3C, PRORP, ENSG00000258790, PSMA6, NFKBIA, BRMS1L, AL162311.3, MIPOL1, ENSG00000289903, TTC6, GEMIN2, PNN, PNN-AS1, MIA2, MIA2-AS1, FBXO33, LOC105370460, DORIP1, ENSG00000258633, KLHL28, TOGARAM1,
PRPF39, PRPF39-DT, FKBP3, FANCM, MIS18BP1, RPS29, RN7SL1, LRR1, DNAAF2, POLE2, KLHDC1, KLHDC2, RN7SL3, RN7SL2, AL627171.1, ENSG00000282885, ARF6, ENSG00000214900, VCPKMT, SOS2, L2HGDH, DMAC2L, SAV1, ENSG00000289866, NIN,
AL133485.3, PYGL, TMX1, FRMD6, ENSG00000258537, TXNDC16, GPR137C, ERO1A, DDHD1, DDHD1-DT, AL163953.1, LINC02331, BMP4, CNIH1, GMFB, CGRRF1, SOCS4, WDHD1, MAPK1IP1L, ATG14, ARID4A, PSMA3-AS1, TOMM20L, ENSG00000258658, DAAM1,
GPR135, JKAMP, L3HYPDH, PCNX4, PCNX4-DT, DHRS7, PPM1A, SIX1, SIX4, TRMT5, SLC38A6, HIF1A, ENSG00000258777, SNAPC1, PPP2R5E, ENSG00000261242, WDR89, LOC105370532, SGPP1, ESR2, AL161756.1, MTHFD1, ENSG00000234911, ZBTB25, ZBTB1,
HSPA2, HSPA2-AS1, FNTB, MAX, FUT8, ENSG00000276116, GPHN, PALS1, PIGH, ZFP36L1, ENSG00000289626, ACTN1, ACTN1-DT, DCAF5, EXD2, SLC39A9, ERH, SMOC1, ENSG00000259033, PCNX1, AC004825.2, SIPA1L1, DCAF4, ENSG00000133961, AC005280.1,
DNAL1, PNMA1, MIR4505, MIDEAS, MIDEAS-AS1, PTGR2, ENSG00000258653, ZNF410, COQ6, FAM161B, ALDH6A1, LIN52, NPC2, ISCA2, FCF1, AREL1, YLPM1, DLST, EIF2B2, MLH3, NEK9, AL049780.2, TMED10, AL691403.2, AF111167.1,
ENSG00000289340, ENSG00000259687, FLVCR2, TGFB3, ANGEL1, IRF2BPL, AC007686.3, LINC02288, CIPC, ENSG00000259164, POMT2, GSTZ1, TMED8, SAMD15, AHSA1, VIPAS39, ISM2, SPTLC2, ALKBH1, SLIRP, SNW1, SLIRP-OT1, ADCK1, CEP128, ENSG00000284959,
AL136040.2, GTF2A1, GTF2A1-AS1, SEL1L, HISLA, SPATA7, ZC3H14, ENSG00000283627, FOXN3, FOXN3-AS1, EFCAB11, ENSG00000259053, TDP1, ENSG00000275198, CALM1, ENSG00000287663, RPS6KA5, DGLUCY, PPP4R3A, FBLN5, ATXN3, RIN3, GOLGA5, ITPK1, LYSET,
MOAP1, ENSG00000259066, UBR7, GON7, BTBD7, UNC79, DDX24, IFI27L1, SERPINA6, SERPINA1, ENSG00000289541, DICER1, DICER1-AS1, GLRX5, SNHG10, ATG2B, GSKIP, PAPOLA, ENSG00000260806, VRK1, CCNK, SETD3, CCDC85C, AL160313.1, CYP46A1,
EVL, YY1, ENSG00000258504, AL157871.6, SLC25A29, MIR345, SLC25A47, WARS1, WDR25, ENSG00000258620, RN7SKP92, AL132711.1, MIR654, MIR300, MIR376B, MIR376A2, MIR376A1, PPP2R5C, ENSG00000289049, ENSG00000259088, AL118558.3, ENSG00000289482, DYNC1H1, HSP90AA1, MOK,
ZNF839, CINP, TECPR2, ANKRD9, LINC02323, RCOR1, AMN, CDC42BPB, ENSG00000289207, EIF5, ENSG00000291313, TRMT61A, ENSG00000260285, RNU7-160P, BAG5, COA8, ENSG00000256500, MIR4710, SIVA1, AKT1, ZBTB42, ENSG00000279140, CLBA1, CDCA4, TEX22,
MTA1, MTA1-DT, TEDC1, ENSG00000254279, NIPA2, CYFIP1, TUBGCP5, SNRPN, ENSG00000214265, SNURF, FAN1, MTMR10, ENSG00000259720, KLF13, KATNBL1, EMC4, SLC12A6, NOP10, NUTM1, LPCAT4, GOLGA8A, GOLGA8B, ZNF770, NANOGP8, DPH6,
DPH6-DT, LINC01852, SPRED1, THBS1, FSIP1, LOC105370941, GPR176, GPR176-DT, EIF2AK4, BUB1B, INAFM2, CCDC9B, RPUSD2, KNL1, RAD51, RAD51-AS1, RMDN3, GCHFR, DNAJC17, ZFYVE19, VPS18, INO80, EXD1, CHP1, OIP5-AS1,
OIP5, NUSAP1, RTF1, RPAP1, LOC105370791, MGA, MAPKBP1, JMJD7-PLA2G4B, JMJD7, AC020659.2, EHD4, PLA2G4E-AS1, ZNF106, SNAP23, HAUS2, LRRC57, ENSG00000285942, STARD9, TTBK2, TMEM62, MAPDA, LCMT2, TUBGCP4, ZSCAN29, PDIA3,
CATSPER2P1, SERF2, SERINC4, HYPK, MFAP1, GOLM2, ENSG00000289277, CTDSPL2, ENSG00000259595, EIF3J, EIF3J-DT, B2M, PATL2, SORD, AC051619.6, AC051619.7, SLC28A2-AS1, AC051619.11, AFG2B, COXFA4L3, BLOC1S6, ENSG00000260170, AC090527.3, SLC12A1, CTXN2,
ENSG00000259235, DUT, DUT-AS1, GALK2, MIR4716, DTWD1, FAM227B, SLC27A2, GABPB1-IT1, GABPB1, ENSG00000244879, USP8, TRPM7, LOC128092252, SPPL2A, MIR7973-1, MIR7973-2, AC020891.2, SCG3, TMOD3, RNU6-90P, MAPK6, LEO1, MAPK6-DT, GNB5,
ENSG00000259577, MYO5C, ATOSA, ENSG00000287500, ONECUT1, RSL24D1, PIGB, PIGBOS1, DNAAF4, DNAAF4-CCPG1, NEDD4, RFX7, TEX9, MNS1, ZNF280D, LINC03065, TCF12, ENSG00000285253, TCF12-DT, CGNL1, AC025271.3, POLR2M, LIPC, ADAM10, ENSG00000286897,
MINDY2, MINDY2-DT, ENSG00000259353, ENSG00000259738, CCNB2, ICE2, RORA-AS1, RORA, AC009560.1, C2CD4A, TLN2, TPM1, ENSG00000259498, USP3-AS1, HERC1, DAPK2-AS1, SNX1, CSNK1G1, TRIP4, ZNF609, OAZ2, PIF1, PLEKHO2, ENSG00000249240, SPG21,
MTFMT, SLC51B, PDCD7, CLPX, PARP16, RNU5A-1, IGDCC3, SLC24A1, INTS14, AC011939.2, DENND4A, RAB11A, DIS3L, DIS3L-AS1, TIPIN, MAP2K1, ZWILCH, RPL4, SMAD6, SMAD3, ENSG00000259347, C15orf61, IQCH-AS1, MAP2K5, MAP2K5-DT,
RNU6-1, CLN6, ENSG00000260007, FEM1B, ENSG00000260657, ANP32A, GLCE, KIF23, KIF23-AS1, ENSG00000245750, MIR629, TLE3, RNU6-745P, UACA, MYO9A, SENP8, HEXA, HEXA-AS1, ENSG00000260729, TMEM202, ARIH1, ENSG00000261423, LINC02259, ADPGK, ADPGK-AS1,
NEO1, NPTN, STOML1, CYP11A1, ENSG00000261821, AC090826.2, UBL7, UBL7-DT, ENSG00000275527, CYP1A1, ULK3, MPI, FAM219B, PPCDC, ENSG00000260483, PRMT2IP, COMMD4, NEIL1, ENSG00000275645, AC105137.2, PTPN9, IMP3, AC105020.6, SNX33, LOC101929408,
FBXO22, ETFA, ISL2, SCAPER, RCN2, TSPAN3, HMG20A, PEAK1, LINGO1-AS1, SKIC8, AC090607.5, IREB2, HYKK, PSMA4, CTSH, RASGRF1-AS1, ST20-MTHFS, ENSG00000288604, ENSG00000279719, ZFAND6, MESD, TLNRD1, ENSG00000277782, EFL1, SAXO2,
SNHG21, AC105339.6, C15orf40, ENSG00000288850, BTBD1, MIR4515, UBE2Q2P1, LINC00933, ZSCAN2, WDR73, NMB, ENSG00000285667, SLC28A1, PDE8A, AEN, ISG20, ABHD2, AC013565.3, ENSG00000259699, FANCI, POLG, POLG-DT, ENSG00000279708, MESP1, MESP2,
ANPEP, AP3S2, IDH2, ENSG00000259685, RN7SL346P, RN7SL736P, ZNF774, IQGAP1, RN7SL363P, HDDC3, RCCD1, ENSG00000258384, VPS33B, VPS33B-DT, AC068831.6, ENSG00000284946, ENSG00000258665, ENSG00000258527, AC106028.2, AC106028.4, ENSG00000289200, ENSG00000272888, ENSG00000288872, CHD2, MIR3175,
NR2F2, MIR1469, ARRDC4, ENSG00000259424, SYNM, ENSG00000259475, ENSG00000261054, TTC23, LRRC28, MEF2A, SPATA41, CHSY1, SELENOS, SNRPA1, SNRPA1-DT, LINC02348, TM2D3, ENSG00000289028, TARS3, RHBDF1, NPRL3, HBZP1, NME4, DECR2, RAB11FIP3,
CAPN15, ENSG00000277142, WFIKKN1, METTL26, MCRIP2, WDR90, ENSG00000228201, STUB1, STUB1-DT, ENSG00000279441, FBXL16, ANTKMT, CIAO3, RPUSD1, CHTF18, LMF1, SSTR5, SSTR5-AS1, UBE2I-AS1, TSR3, GNPTG, UNKL, UNKL-AS1, UQCC4, PERCC1,
CLCN7, CRAMP1, IFT140, MAPK8IP3, NUBP2, SPSB3, HAGH, FAHD1, MSRB1, NDUFB10, RPS2, ENSG00000255198, ENSG00000255513, SNORA78, TBL3, ENSG00000277602, GFER, ZNF598, NHERF2, NTHL1, TSC2, PKD1, MIR3180-5, RAB26, TRAF7,
SNORD60, SNHG19, ENSG00000281010, MLST8, PGP, E4F1, ECI1, RNPS1, ENSG00000260778, ABCA3, ABCA17P, CCNF, NTN3, AC106820.4, AMDHD2, CEMP1, MIR3178, ENSG00000215154, LOC652276, KCTD5, ENSG00000279901, SRRM2, SRRM2-AS1, ELOB, AC092117.1,
LOC101929566, FLYWCH2, ENSG00000289222, FLYWCH1, KREMEN2, ENSG00000289281, AC004233.1, AC004233.2, HCFC1R1, THOC6, LOC124900372, LOC124903629, ZNF213, ZNF213-AS1, AC108134.2, OR1F1, ZNF263, AC025283.2, ZNF174, ZSCAN32, NAA60, ENSG00000263212, IFT38, TRAP1, CREBBP,
LOC105371062, LINC01569, ENSG00000288935, PAM16, VASN, CORO7-PAM16, CORO7, DNAJA3, HMOX2, NMRAL1, CDIP1, UBALD1, NUDT16L1, DNAAF8, ANKS3, ZNF500, SEPTIN12, SMIM22, UBN1, GLYR1, PPL, SEC14L5, ALG1, EEF2KMT, METTL22,
ABAT, CARHSP1, USP7-AS1, HAPSTR1, AC012178.1, ENSG00000261617, ATF7IP2, NUBP1, ENSG00000289073, DEXI, CLEC16A, RMI2, LOC105371083, SNN, TXNDC11, RSL1D1, ENSG00000263307, GSPT1, SNX29, NPIPB2, CPPED1, ERCC4, MRTFB, MIR193BHG, MIR193B,
PARN, BFAR, ABCC6P2, ENSG00000290943, NOMO1, PKD1P3, AC138932.2, MIR3180-1, PDXDC1, KIAA2013P1, AC138932.5, NTAN1, RRN3, ENSG00000260735, PKD1P6, AC126763.1, MIR3180-4, MPV17L, ENSG00000261130, AC026401.1, MIR6506, AC026401.2, ABCC6, AC136624.1, NOMO2,
SMG1, ENSG00000260352, COQ7, COQ7-DT, ENSG00000260430, ITPRIPL2, ENSG00000261427, SYT17, CCP110, KNOP1, IQCK, GPRC5B, THUMPD1, LYRM1, DCUN1D3, ERI2, LOC107984888, SMG1P3, ENSG00000291073, ENSG00000258186, OTOA, UQCRC2, AC092119.2, EEF2K, POLR3E,
SMG1P1, RRN3P3, ENSG00000291060, USP31, COG7, LOC124903667, GGA2, ENSG00000260247, UBFD1, EARS2, NDUFAB1, PALB2, DCTN5, PLK1, RBBP6, TNRC6A, SLC5A11, ENSG00000262587, LCMT1P1, LINC02175, LCMT1, LCMT1-AS1, ZKSCAN2, ZKSCAN2-DT, NSMCE1,
NSMCE1-DT, XPO6, CLN3, ENSG00000261832, SGF29, AC020765.2, SULT1A2, ATXN2L, AC145285.3, AC145285.6, SH2B1, AC133550.3, SPNS1, ENSG00000261067, ENSG00000291188, AC009093.6, ENSG00000205534, ENSG00000279583, KIF22, MAZ, AC009133.2, ENSG00000280607, PRRT2, ENSG00000238045, ENSG00000280893,
PAGR1, MVP, CDIPT, CDIPTOSP, AC120114.2, SEZ6L2, ASPHD1, KCTD13, ENSG00000247735, TAOK2, HIRIP3, INO80E, PPP4C, TBX6, YPEL3, YPEL3-DT, MAPK3, CD2BP2, ENSG00000260219, ZNF48, ZNF771, DCTPP1, AC116348.3, ZNF747, ENSG00000261459,
ZNF764, ZNF688, AC002310.2, ZNF689, ENSG00000289491, ENSG00000260678, ENSG00000288983, FBRS, SRCAP, SRCAP-AS1, PHKG2, ENSG00000280211, ZNF629, MIR762HG, MIR4519, BCL7C, MIR762, AC135048.2, FBXL19, FBXL19-AS1, ORAI3, ENSG00000261487, STX4, ZNF668, ZNF646,
BCKDK, KAT8, AC135050.5, FUS, ZNF843, RUSF1, RUSF1-DT, KRABD5, ZNF267, VPS35, ORC6, ENSG00000260782, DNAJA2, DNAJA2-DT, PHKB, ITFG1, ABCC12, LONP2, SIAH1, N4BP1, ENSG00000289119, LOC105371240, HEATR3, ENSG00000259843, TENT4B,
NKD1, NOD2, CYLD, CYLD-AS1, MIR3181, ENSG00000261047, CHD9, AKTIP, AC018553.2, IRX3, CES1, OGFOD1, NUDT21, BBS2, MT1E, ENSG00000205361, ENSG00000291095, ENSG00000205360, ENSG00000259923, MT1F, MT1G, MT1X, ENSG00000259827, NUP93, NUP93-DT,
HERPUD1, NLRC5, RSPRY1, PSME3IP1, ARL2BP, PLLP, CX3CL1, DOK4, CCDC102A, KIFC3, LOC388282, USB1, ZNF319, CFAP20, ENSG00000260927, SETD6, ENSG00000289004, CNOT1, SLC38A7, GOT2, ENSG00000245768, ENSG00000260851, TK2, CKLF, CKLF-CMTM1,
CMTM3, CMTM4, DYNC1LI2, DYNC1LI2-DT, NAE1, CIAO2B, CES2, CES4A, CBFB, TRADD, HSF4, NOL3, MATCAP1, E2F4, FBXL9P, TMEM208, PLEKHG4, ATP6V0D1, ATP6V0D1-DT, RIPOR1, AC027682.6, CARMIL2, THAP11, NUTF2, CENPT,
ENSG00000263126, PSKH1, ENSG00000261884, DUS2, DDX28, NFATC3, AC020978.4, PLA2G15, SLC7A6, SLC7A6OS, PRMT7, SMPD3, AC099521.3, ZFP90, AC126773.6, TANGO6, UTP4, CHTF8, DERPC, PDF, TERF2, CYB5B, NOB1, WWP2, PDXDC2P-NPIPB14P,
PDXDC2P, ENSG00000290709, PDPR, EXOSC6, AARS1, DDX19B, DDX19A, DDX19A-DT, ST3GAL2, FCSK, IL34, MTSS2, ENSG00000260156, VAC14, CMTR2, LOC102723786, ENSG00000261348, ZNF19, TAT-AS1, AP1G1, ATXN1L, ZNF821, AC009127.1, IST1, DHODH,
PSMD7, PSMD7-DT, AC009053.2, PDPR2P, GLG1, MLKL, FA2H, WDR59, ZFP1, BCAR1, CFDP1, AC009163.7, TMEM170A, ENSG00000261717, TMEM231, AC025287.2, ADAT1, KARS1, ENSG00000166848, MON1B, NUDT7, WWOX-AS2, LOC112268165, LINC01227, CMC2,
CENPN, ENSG00000286221, GCSH, ENSG00000260643, ENSG00000284512, GAN, CMIP, MIR7854, HSD17B2, MPHOSPH6, ENSG00000261029, HSBP1, CDH13-AS2, ENSG00000288849, OSGIN1, MBTPS1, ENSG00000260018, HSDL1, DNAAF1, TAF1C, COTL1, KLHL36, AC025280.2, KIAA0513, ENSG00000289551,
LINC02139, MIR5093, GSE1, COX4I1, EMC8, MTHFSD, FLJ30679, ENSG00000280419, C16orf95, C16orf95-DT, FBXO31, MAP1LC3B, AC105429.1, ZCCHC14, ENSG00000260498, SLC7A5, BANP, AC138512.1, ZFPM1, ZC3H18, ENSG00000289151, MVD, SNAI3-AS1, SNAI3, RNF166,
CTU2, PIEZO1, CDT1, APRT, GALNS, TRAPPC2L, ACSF3, LINC00304, ZNF778-DT, ANKRD11, ANKRD11-AS2, LOC128462377, RNU6-430P, ENSG00000197912, CDK10, LINC02166, FANCA, SPIRE2, TCF25, MC1R, ENSG00000198211, DEF8, CENPBD1P, AFG3L1P, DBNDD1,
DRC4, URAHP, LIAT1, LOC105371430, VPS53, GEMIN4, DBIL5P, GLOD4, MRM3, NXN, TIMM22, YWHAE, PITPNA, RILP, PRPF8, AC130343.2, MIR22, WDR81, MIR22HG, RPA1, SMYD4, DPH1, OVCA2, AC090617.10, SMG6,
SRR, TSR1, ENSG00000289388, MNT, METTL16, PAFAH1B1, CLUH, AC005696.1, CCDC92B, ASPA, TRPV3, CTNS, SHPK, ENSG00000262304, EMC6, TAX1BP3, HASPIN, ANKFY1, RN7SL774P, MYBBP1A, GGT6, PELP1, RPS12P29, PELP1-DT, ARRB2,
MED11, AC091153.4, PSMB6, MINK1, RNF167, SLC25A11, CAMTA2, AC004771.3, KIF1C, INCA1, ZNF232, ZNF232-AS1, RABEP1, NUP88, RPAIN, DHX33, ENSG00000262099, PIMREG, TXNDC17, KIAA0753, LOC122526780, MED31, C17orf100, SLC13A5, ENSG00000215067,
RNASEK, BACC1, BCL6B, DVL2, PHF23, GABARAP, ENSG00000279641, SLC2A4, EIF5A, GPS2, TNK1, TMEM102, AC113189.1, ZBTB4, ENSG00000181222, TNFSF13, AC016876.3, SENP3, EIF4A1, ENSG00000264772, SNORA48, CD68, MPDU1, MPDU1-AS1, FXR2,
ENSG00000288748, ENSG00000288929, CYB5D1, NAA38, RNF227, CNTROB, TRAPPC1, ALOXE3, ENSG00000288993, PER1, SNORD118, TMEM107, ENSG00000266824, MIR4521, BORCS6, PFAS, RANGRF, SLC25A35, RPL26, ENSG00000263809, ENSG00000288750, NDEL1, CCDC42, CFAP52, STX8,
USP43, AC118755.2, TMEM220, TMEM220-AS1, ENSG00000285220, ZNF18, ENSG00000289910, MAP2K4, RPL21P122, LINC02093, COX10, COX10-DT, ENSG00000230647, PMP22, LOC124903931, ENSG00000279660, TVP23C, TVP23C-CDRT4, ADORA2B, TTC19, ZSWIM7, NCOR1, CENPV, UBB, AC093484.2,
SNHG29, ENSG00000277108, AC104024.3, ENSG00000225442, PLD6, FLCN, ENSG00000264187, COPS3, MED9, PEMT, AC020558.1, SREBF1, DRC3, TOM1L2, GID4, ATPAF2, MIEF2, SHMT1, EVPLL, TVP23B, PRPSAP2, ENSG00000289213, SACK1G, ENSG00000263934, B9D1,
MAPK7, AKAP10, SPECC1, SPECC1-DT, CCDC144CP, MAP2K3, WSB1, MIR4522, LINC03146, TMEM97, POLDIP2, VMA12, ENSG00000258924, AC002094.4, ENSG00000279532, AC015917.2, SLC46A1, ALDOC, SPAG5, ENSG00000227543, BLTP2, SUPT6H, SDF2, RPL23A, SNORD42B,
TLCD1, FLOT2, AC024267.6, DHRS13, MYO18A, TAOK1, AC068025.1, MIR4523, ABHD15, GIT1, SSH2, AC023389.1, EFCAB5, NSRP1, AC104984.2, hsa-mir-423, MIR423, MIR3184, BLMH, CPD, GOSR1, AC011840.2, AC005562.1, ENSG00000248121, ENSG00000290395,
ATAD5, TEFM, NF1, MIR4733HG, MIR4733, UTP6, LRRC37B, ENSG00000264300, RHOT1, LNCMB1, ZNF207, MIR632, PSMD11, CDK5R1, LIG3, RFFL, RAD51D, NLE1, ENSG00000267321, AP2B1, ENSG00000275688, CCL15, LOC105371749, ZNHIT3, PIGW,
MYO19, MRM1, AATF, ACACA, TADA2A, SYNRG, AC243585.2, MRPL45, SRCIN1, EPOP, CISD3, PCGF2, PSMB3, CWC25, MIR4727, RPL23, SNORA21, LASP1, MIR6779, PLXDC1, RPL19, FBXL20, AC005288.1, CDK12, PNMT,
ERBB2, MIEN1, GRB7, IKZF3, PSMD3, NR1D1, MSL1, CASC3, WIPF2, CDC6, RARA, ENSG00000287644, IGFBP4, ENSG00000279775, SMARCE1, AC073508.3, KRTAP3-1, KRT19, EIF1, P3H4, FKBP10, NT5C3B, KLHL11, ACLY, ODAD4,
NKIRAS2, ENSG00000267658, GHDC, STAT5B, STAT5A, STAT3, ATP6V0A1, NAGLU, ENSG00000266929, MLX, PSMC3IP, AC067852.5, TUBG1, RETREG3, CNTNAP1, CCR10, EZH1, CNTD1, COA3, PSME3, AOC3, AOC4P, LINC00671, G6PC1, RPL27,
IFI35, VAT1, RND2, ENSG00000267595, BRCA1, NBR1, ENSG00000267002, ENSG00000267340, LOC124904138, ENSG00000279602, ARL4D, DHX8, ETV4, DUSP3, MPP2, ENSG00000267166, AC007993.2, ENSG00000261514, TMEM101, LSM12, G6PC3, ATXN7L3, UBTF, SLC25A39, LOC124904009,
GRN, GPATCH8, EFTUD2, DNAAF19, NMT1, DCAKD, PLCD3, ACBD4, HEXIM1, AC142472.1, HEXIM2-AS2, ENSG00000233483, ENSG00000267278, MAP3K14, ENSG00000267446, PLEKHM1, ENSG00000264070, ENSG00000291175, MAPT, KANSL1, KANSL1-AS1, ENSG00000289729, WNT3, GOSR2, ENSG00000261886,
ENSG00000262633, ENSG00000262879, ITGB3, ENSG00000259753, ENSG00000228782, ENSG00000291120, KPNB1, KPNB1-DT, SCRN2, PNPO, ENSG00000234494, CDK5RAP3, NFE2L1, NFE2L1-DT, CBX1, TTLL6, ATP5MC1, SNF8, ENSG00000289021, ZNF652, ZNF652-AS1, PHB1, NXPH3, SPOP, FAM117A,
KAT7, DLX4, AC009720.1, PDK2, ENSG00000250282, XYLT2, MRPL27, EME1, LRRC59, ACSF2, RSAD1, SPATA20, AC005921.2, LUC7L3, TOB1, TOB1-AS1, AC005920.4, NME1-NME2, NME1, NME2, MBTD1, UTP18, HLF, TRIM25, AC015912.3,
AKAP1, AKAP1-DT, MRPS23, ENSG00000280233, SRSF1, ENSG00000266086, ENSG00000279069, MKS1, LPO, LOC105371841, SUPT4H1, RNF43, ENSG00000285897, MTMR4, LOC124904154, RNVU1-34, RAD51C, TEX14, IGBP1C, TRIM37, LOC124904039, YPEL2, MIR4729, DHX40, CLTC,
AC091271.1, VMP1, PTRH2, TUBD1, RPS6KB1, LOC100996660, AC025048.7, AC025048.1, USP32, APPBP2, ENSG00000259349, PPM1D, BCAS3, TBX2, AC005746.2, ENSG00000267280, BRIP1, MED13, ENSG00000289293, METTL2A, KCNH6, TACO1, MAP3K3, STRADA, CCDC47,
DDX42, PSMC5, FTSJ3, TCAM1P, SNORD104, SNHG25, SNORA50C, ENSG00000281311, TEX2, DDX5, CEP95, LRRC37A3, AMZ2P1, GNA13, RGS9, AXIN2, CEP112, PRKCA, PSMD12, PITPNC1, BPTF, C17orf58, AMZ2, AC005332.4, ENSG00000290793,
AC005332.1, ARSG, AC007780.1, WIPI1, ABCA5, MAP2K6, SOX9, SOX9-AS1, ENSG00000288605, ENSG00000227036, ENSG00000266501, SLC39A11, COG1, CPSF4L, GPRC5C, RAB37, NHERF1, ENSG00000266036, MIR3615, NAT9, SLC38A12, USH1G, OTOP2, HID1, MRPL58,
ATP5PD, KCTD2, SLC16A5, NT5C, ENSG00000279035, JPT1, NUP85, MIF4GD, MIF4GD-DT, SLC25A19, TMEM94, LLGL2, MYO15B, ERLN, RECQL5, SAP30BP, H3-3B, WBP2, ACOX1, TEN1, TEN1-CDK3, CDK3, EVPL, EXOC7, FOXJ1,
RNF157-AS1, UBALD2, SPHK1, AANAT, UBE2O, SNHG16, AC015802.4, LOC105274304, JMJD6, METTL23, MFSD11, SRSF2, MIR636, SEC14L1, SNHG20, SCARNA16, MIR6516, SEPTIN9, SEPTIN9-DT, AC111182.1, TNRC6C, TK1, AFMID, ENSG00000283914, ENSG00000279886,
SOCS3, SOCS3-DT, PGS1, LOC124900399, SCAT1, CYTH1, USP36, LGALS3BP, CANT1, CBX8, ENSG00000262772, CBX4, AC100791.1, AC116025.2, CCDC40, TBC1D16, GAA, EIF4A3, ENSG00000279259, SLC26A11, SGSH, AC120024.1, RPTOR, ENSG00000289764, BAIAP2,
CEP131, TEPSIN, NDUFAF8, RENO1, AC110285.5, ACTG1, ENSG00000289182, AC139149.1, FAAP100, HGS, ARL16, AC139530.1, ENSG00000262660, MRPL12, SLC25A10, MCRIP1, P4HB, AC145207.2, ARHGDIA, ANAPC11, ALYREF, NPB, PCYT2, SIRT7, MAFG,
MILIP, PYCR1, ASPSCR1, LRRC45, CENPX, DCXR, DCXR-DT, DUS1L, FASN, SLC16A3, AC132872.1, LINC01970, TEX19, UTS2R, CYBC1, AC132938.6, NARF, NARF-AS2, ENSG00000279744, FOXK2, WDR45B, ENSG00000279613, FN3KRP, ENSG00000263063, TBCD,
QTGAL, MIR8078, ROCK1P1, USP14, CLUL1, TYMS, ENSG00000176912, ENOSF1, YES1, AP000894.4, ENSG00000266575, NDC80, METTL4, SMCHD1, CBX3P2, LPIN2, TGIF1, ENSG00000262001, DLGAP1-AS6, LINC00667, ENSG00000264575, AP001496.2, ZBTB14, MIR3976HG, PTPRM,
LOC124904242, MTCL1, NDUFV2, ENSG00000265257, ENSG00000288939, ANKRD12, NDUFV2-AS1, TWSG1, TWSG1-DT, AP001033.3, RALBP1, VAPA, NAPG, PIEZO2, GNAL, CHMP1B, AP005137.2, MPPE1, AP001269.4, IMPA2, ENSG00000266955, ENSG00000280302, ENSG00000289550, TUBB6, PRELID3A,
SPIRE1, CEP76, PSMG2, PTPN2, SEH1L, CEP192, ENSG00000266969, ENSG00000267656, RNMT, MIMS1, RPL36AP49, ZNF519, ANKRD20A5P, CYP4F35P, ENSG00000283294, ESCO1, SNRPD1, ABHD3, MIB1, CABLES1, AC011731.1, SLC35D4, RIOK3, RMC1, NPC1,
IMPACT, SS18, TAF4B, AC090206.1, DSC2, ENSG00000265888, TRAPPC8, AC009831.1, RNF125, ENSG00000263917, RNF138, ENSG00000265008, GAREM1, LOC112268208, DTNA, MAPRE2, ZNF397, ZNF24, ZNF396, GALNT1, RMP24, ENSG00000278986, RPRD1A, ELP2, SLC39A6,
ENSG00000288917, TPGS2, KIAA1328, LINC01902, PIK3C3, SETBP1, SETBP1-DT, EPG5, ATP5F1A, ARK2N, PIAS2, KATNAL2, SMAD2, CTIF, SMAD7, DYM, C18orf32, AC100778.3, MIR1539, ACAA2, SCARNA17, ENSG00000252139, ENSG00000267322, CFAP53, MBD1,
CXXC1, MRO, ME2, ELAC1, ENSG00000267699, MEX3C, MBD2, POLI, ENSG00000277324, C18orf54, STARD6, CCDC68, TXNL1, WDR7, NARS1, ATP8B1-AS1, NEDD4L, MALT1, MALT1-AS1, SEC11C, LMAN1, ZCCHC2, AC064801.1, BCL2, KDSR,
VPS4B, TMX3, DOK6, ENSG00000279221, RTTN, LOC105372180, TIMM21, FBXO15, CYB5A, AC090398.2, CNDP2, ZNF407, ZNF407-AS1, AC015819.2, PTGR3, TSHZ1, ZNF516-AS1, ZNF516-DT, ZNF236, ZNF236-DT, CTDP1, CTDP1-DT, AC068473.5, AC021594.2, SLC66A2,
HSBP1L1, TXNL4A, RBFA, AC090360.1, ADNP2, MIER2, SHC2, MADCAM1, TPGS1, ENSG00000266933, CDC34, BSG, ENSG00000267751, ENSG00000267036, POLRMT, RNF126, AC004156.1, FSTL3, PALM, MISP, ENSG00000267530, LOC101928450, PTBP1, KISS1R, ARID3A,
WDR18, TMEM259, RNU6-2, ABCA7, ENSG00000279753, ARHGAP45, POLR2E, SBNO2, ATP5F1D, MIDN, ENSG00000288704, CIRBP, CIRBP-AS1, FAM174C, PWWP3A, ENSG00000279488, NDUFS7, DAZAP1, RPS15, C19orf25, REEP6, PCSK4, MEX3D, MBD3, UQCR11,
ENSG00000267059, TCF3, ATP8B3, REXO1, AC012615.4, KLF16, AC012615.1, ABHD17A, ADAT3, SCAMP4, CSNK1G2, IZUMO4, MOB3A, AP3D1, DOT1L, PLEKHJ1, SF3A2, MIR6789, OAZ1, ENSG00000273734, SPPL2B, LSM7, TIMM13, AC092068.3, SGTA,
THOP1, ZNF555, ZNF57, ZNF77, ENSG00000288906, TLE6, TLE2, TLE5, GNA11, NCLN, NFIC, DOHH, FZR1, MFSD12, AC005786.2, HMG20B, CACTIN, TJP3, APBA3, MRPL54, PIAS4, ZBTB7A, MAP2K2, SIRT6, ANKRD24,
YJU2, ENSG00000280247, STAP2, SH3GL1, CHAF1A, UBXN6, AC011498.1, MYDGF, DPP9, ENSG00000290068, TICAM1, PLIN3, KDM4B, PTPRS, SAFB2, SAFB, RPL36, CATSPERD, LONP1, DUS3L, ENSG00000289543, NDUFA11, VMAC, ENSG00000267314, ENSG00000267740,
RANBP3, RANBP3-DT, RFX2, MLLT1, ALKBH7, GTF2F1, ENSG00000214347, MIR6790, KHSRP, SLC25A23, CRB3, TNFSF14, INSR, ARHGEF18, ENSG00000267852, MCOLN1, PNPLA6, XAB2, PET100, ENSG00000268400, STXBP2, AC008763.1, TRAPPC5, EVI5L, MAP2K7,
AC010336.1, AC010336.2, SNAPC2, CTXN1, ENSG00000269139, TIMM44, AC010336.8, ELAVL1, ENSG00000289255, CERS4, AC022146.2, CD320, ANGPTL4, MARCHF2, HNRNPM, ENSG00000279827, ZNF414, ZNF558, MBD3L1, AC008734.2, ZNF561, ZNF561-AS1, ZNF562, ENSG00000196605, FBXL12,
AC020931.1, PPAN, PPAN-P2RY11, EIF3G, DNMT1, MIR4322, S1PR2, MRPL4, ICAM1, ICAM5, ICAM4-AS1, ENSG00000167807, FDX2, AC114271.1, TYK2, CDC37, MIR1181, PDE4A, KEAP1, KRI1, CDKN2D, ILF3, ILF3-DT, QTRT1, DNM2,
MIR638, TMED1, C19orf38, CARM1, YIPF2, TIMM29, SMARCA4, KANK2, ANGPTL8, ENSG00000267174, PLPPR2, PRKCSH, ODAD3, ZNF653, ENSG00000267477, ECSIT, ELOF1, ZNF627, ZNF69, ZNF700, ENSG00000267179, ENSG00000257355, ZNF878, ZNF442, ZNF709,
ENSG00000269755, MAN2B1, WDR83, DHPS, ENSG00000285589, TNPO2, HOOK2, JUNB, PRDX2, THSD8, RNASEH2A, RTBDN, CALR, RAD23A, GADD45GIP1, TRMT1, NACC1, STX10, IER2, AC011446.3, YJU2B, MRI1, C19orf53, AC008686.1, BRME1,
CC2D1A, RFX1, AC022098.4, PALM3, C19orf67, ENSG00000141858, PRKACA, LOC124904642, ASF1B, ADGRL1-AS1, DDX39A, TECR, DNAJB1, MIR639, HACL2, WIZ, CYP4F11, TPM4, RAB8A, HSH2D, CHERP, AC008764.6, SLC35E1, LOC105372295, MED26,
ENSG00000141979, TMEM38A, SMIM7, ENSG00000268790, MYO9B, HAUS8, OCEL1, ENSG00000269095, USHBP1, ANKLE1, ABHD8, MRPL34, DDA1, MVB12A, AC010319.3, SLC27A1, PGLS, PGLS-DT, COLGALT1, B3GNT3, RPL18A, CCDC124, ARRDC2, ENSG00000273654, MAST3,
IFI30, MPV17L2, IQCN, LSM4, PGPEP1, GDF15, LRRC25, ISYNA1, ELL, KXD1, UBA52, CRTC1, UPF1, COPE, DDX49, SUGP2, ARMC6, SLC25A42, TMEM161A, GATAD2A, ZNF14, ENSG00000266904, ZNF56P, ZNF253, ZNF90,
ZNF737, ZNF708, ZNF493, LINC00662, LINC02987, UQCRFS1, UQCRFS1-DT, POP4, PLEKHF1, C19orf12, ENSG00000289030, AC008798.2, URI1, ZNF507, DPY19L3, DPY19L3-DT, PDCD5, NUDT19, ENSG00000267475, CEP89, FAAP24, AC008738.6, CEBPA, CEBPA-DT, AC008738.2,
PEPD, LSM14A, AC010504.1, GPI, PDCD2L, UBA2, LOC124904695, WTIP, ENSG00000271049, ZNF181, AC020910.5, LINC02965, ZNF30, ENSG00000270876, GRAMD1A, ENSG00000269303, LSR, AC002128.2, USF2, ENSG00000289845, DMKN, TMEM147, TMEM147-AS1, RBM42, LIN37
